epalrestat
Homo sapiens, DrugCentral

Targets (5):
- AKR1A1 (aldo-keto reductase family 1 member A1): pIC50 5.59; enzyme
- AKR1B1 (aldo-keto reductase family 1 member B): inhibitor; mechanism of action; pIC50 7.678; enzyme
- AKR1B10 (aldo-keto reductase family 1 member B10): pIC50 6.48; enzyme
- CYP4A11 (cytochrome P450 family 4 subfamily A member 11): inhibitor; pIC50 5.74; enzyme
- SORD (sorbitol dehydrogenase): pIC50 4.17; enzyme
